Organism: Rattus norvegicus
Source: Rat Genome Database disease ontology annotations
Evidence codes: ISO sequence orthology

Genes annotated directly (1):
- Atp5po (ATP synthase peripheral stalk subunit OSCP): ISO from OMIM; ISO from ClinVar PMID:25741868

Disease: mitochondrial complex V (ATP synthase) deficiency nuclear type 7
A mitochondrial complex V (ATP synthase) deficiency that has material basis in homozygous or compound heterozygous mutation in the ATP5PO gene on chromosome 21q22.11.
Identifier: DOID:0070464
Synonyms: ATP5PO-RELATED CONDITION; MC5DN7
Parent terms: is a autosomal recessive disease; is a mitochondrial complex V (ATP synthase) deficiency
